18S rRNA (adenine(1779)-N(6)/adenine(1780)-N(6))-dimethyltransferase activity
Aspergillus nidulans FGSC A4, Gene Ontology annotations

Catalysis of the reaction: 4 S-adenosyl-L-methionine + adenine(1779)/adenine(1780) in 18S rRNA = 4 S-adenosyl-L-homocysteine + N(6)-dimethyladenine(1779)/N(6)-dimethyladenine(1780) in 18S rRNA.

Identifier: GO:0052909
Parent terms: is a rRNA (adenine-N6,N6-)-dimethyltransferase activity
Aspect: molecular function
Evidence codes: IEA electronic annotation

Genes annotated directly (1):
- ANIA_03313 (dimethyladenosine transferase): enables, IEA
